# TG(18:1(9Z)/22:5(4Z,7Z,10Z,13Z,16Z)/20:2n6)

Organism: Homo sapiens
Source: Harmonizome dataset HMDB Metabolites of Enzymes
Set type: metabolite
Association: protein-metabolite associations by manual literature curation
Measurement: association by literature curation

Genes (34):
- APOA1 (apolipoprotein A1)
- APOA4 (apolipoprotein A4)
- APOA5 (apolipoprotein A5)
- APOB (apolipoprotein B)
- APOC3 (apolipoprotein C3)
- APOE (apolipoprotein E)
- CD36 (CD36 molecule (CD36 blood group))
- CEL (carboxyl ester lipase)
- CES1 (carboxylesterase 1)
- CETP (cholesteryl ester transfer protein)
- CPT1A (carnitine palmitoyltransferase 1A)
- CPT1B (carnitine palmitoyltransferase 1B)
- CPT2 (carnitine palmitoyltransferase 2)
- DGAT1 (diacylglycerol O-acyltransferase 1)
- DGAT2 (diacylglycerol O-acyltransferase 2)
- LIPA (lipase A, lysosomal acid type)
- LIPC (lipase C, hepatic type)
- LIPE (lipase E, hormone sensitive type)
- LIPF (lipase F, gastric type)
- LIPG (lipase G, endothelial type)
- LPL (lipoprotein lipase)
- MGLL (monoglyceride lipase)
- MOGAT1 (monoacylglycerol O-acyltransferase 1)
- MOGAT2 (monoacylglycerol O-acyltransferase 2)
- MOGAT3 (monoacylglycerol O-acyltransferase 3)
- MTTP (microsomal triglyceride transfer protein)
- P4HB (prolyl 4-hydroxylase subunit beta)
- PLB1 (phospholipase B1)
- PNLIP (pancreatic lipase)
- PNLIPRP1 (pancreatic lipase related protein 1)
- PNLIPRP2 (pancreatic lipase related protein 2 (gene/pseudogene))
- PNPLA3 (patatin like domain 3, 1-acylglycerol-3-phosphate O-acyltransferase)
- PNPLA4 (patatin like domain 4, phospholipase and triacylglycerol lipase)
- SLC27A1 (solute carrier family 27 member 1)

Link: http://www.hmdb.ca/metabolites/HMDB50148
